# Dendritic Spines

Organism: Homo sapiens
Source: miEAA, miRWalk Organs mature

microRNAs (2):
- hsa-miR-125b-5p
- hsa-miR-132-3p
